# Gastrin-CREB signalling pathway via PKC and MAPK

Organism: Homo sapiens
Source: miEAA, miRPathDB Reactome mature

microRNAs (25):
- hsa-let-7a-5p
- hsa-miR-1255a
- hsa-miR-1255b-5p
- hsa-miR-1268a
- hsa-miR-1268b
- hsa-miR-143-3p
- hsa-miR-145-5p
- hsa-miR-146a-5p
- hsa-miR-152-3p
- hsa-miR-181a-5p
- hsa-miR-200a-3p
- hsa-miR-200b-3p
- hsa-miR-200c-3p
- hsa-miR-2054
- hsa-miR-27a-3p
- hsa-miR-27b-3p
- hsa-miR-378a-3p
- hsa-miR-429
- hsa-miR-433-3p
- hsa-miR-4632-3p
- hsa-miR-4643
- hsa-miR-543
- hsa-miR-550a-3p
- hsa-miR-585-3p
- hsa-miR-9-3p
